Relations of Homo sapiens ADAM10 in curated interaction databases, through Pathway Commons

ADAM10 interacts with A1BG (BIND) [PMID 15280379]; ABL1 (BIND/IntAct) [PMID 15280379, 25036101]; ADAM30 (BioGRID) [PMID 33961781]; ADAM33 (BioGRID) [PMID 33961781]; ANPEP (BioGRID) [PMID 34709727]; APEX1 (BioGRID) [PMID 28986522]; APH1A (IntAct) [PMID 30538620]; APMAP (IntAct) [PMID 26686862]; APP (IntAct) [PMID 20624979, 30538620, 32814053]; AR (IntAct) [PMID 17727679]; ARHGAP32 (IntAct) [PMID 25036101]; ARHGAP33 (IntAct) [PMID 25036101]; ARHGEF16 (IntAct) [PMID 25036101]; ARHGEF19 (IntAct) [PMID 25036101]; ARHGEF38 (IntAct) [PMID 25036101]; ARHGEF4 (IntAct) [PMID 25036101]; ASIC4 (BioGRID) [PMID 33961781]; ATP1A1 (IntAct) [PMID 26686862]; AXL (HPRD) [PMID 16227584]; B3GALT4 (BioGRID) [PMID 33961781]; B3GNT2 (BioGRID) [PMID 26186194]; B3GNT3 (BioGRID) [PMID 33961781]; BACE1 (IntAct) [PMID 30538620]; BCAM (IntAct) [PMID 26686862]; BRICD5 (BioGRID) [PMID 33961781].
ADAM10 interacts with BTNL2 (BioGRID) [PMID 33961781]; CANX (BioGRID) [PMID 35271311]; CASK (IntAct) [PMID 25036101]; CCDC6 (BioGRID) [PMID 32062451]; CD151 (IntAct) [PMID 23091066, 26686862]; CD1E (BioGRID) [PMID 33961781]; CD63 (IntAct) [PMID 26686862]; CD81 (IntAct) [PMID 19587294, 23091066, 26686862, 32900848]; CD82 (IntAct) [PMID 26686862]; CD9 (IntAct) [PMID 23091066, 23289620, 26686862]; CLEC12B (BioGRID) [PMID 33961781]; CLEC2B (BioGRID) [PMID 33961781]; CNTNAP3 (BioGRID) [PMID 33961781]; CRK (BIND/IntAct) [PMID 15280379, 25036101]; CRLF2 (BioGRID) [PMID 33961781]; CSPG4 (IntAct) [PMID 26686862]; CUL3 (BioGRID) [PMID 35563538]; DBNL (IntAct) [PMID 25036101]; DLG1 (IntAct/BioGRID) [PMID 17301176, 25036101]; DLL1 (HPRD) [PMID 12794186]; DNAJB9 (BioGRID) [PMID 33961781]; DOCK2 (IntAct) [PMID 25036101]; DOCK4 (IntAct) [PMID 25036101]; DPP4 (BioGRID) [PMID 34709727]; ECEL1 (BioGRID) [PMID 33961781].
ADAM10 interacts with EFNA1 (HPRD) [PMID 16239146]; EFNA2 (BioGRID/HPRD) [PMID 10958785]; EGFR (BioGRID) [PMID 35384245]; EPHA3 (IntAct/DIP/HPRD) [PMID 16239146, 19823572]; EXTL3 (BioGRID) [PMID 33961781]; FBXO2 (BioGRID) [PMID 33961781]; FBXO6 (BioGRID) [PMID 22268729]; FHOD1 (BIND) [PMID 15280379]; FYN (IntAct) [PMID 25036101]; GAA (BioGRID) [PMID 33961781]; GAS7 (IntAct) [PMID 25036101]; GPC1 (BioGRID) [PMID 27576135]; GPIHBP1 (BioGRID) [PMID 33961781]; GRAP (IntAct) [PMID 25036101]; GRAP2 (IntAct) [PMID 25036101]; GRB2 (IntAct/BioGRID) [PMID 11741929, 25036101]; HCK (IntAct) [PMID 25036101]; HCLS1 (IntAct) [PMID 25036101]; HFE (BioGRID) [PMID 33961781]; HLA-G (BioGRID) [PMID 33961781]; HNRNPH1 (BioGRID) [PMID 26760575]; IGF1R (IntAct/BioGRID) [PMID 35384245]; IGSF8 (IntAct) [PMID 26686862]; IL5RA (BioGRID) [PMID 33961781]; INSR (IntAct/BioGRID) [PMID 35384245].
ADAM10 interacts with ITGA3 (IntAct) [PMID 26686862]; ITGA6 (IntAct) [PMID 26686862]; ITGB1 (IntAct) [PMID 26686862]; ITK (IntAct) [PMID 25036101]; KLRD1 (BioGRID) [PMID 33961781]; LAMP1 (IntAct/BioGRID) [PMID 29568061]; LASP1 (IntAct) [PMID 25036101]; LCK (IntAct/BioGRID) [PMID 11741929, 25036101]; LDLRAD1 (BioGRID) [PMID 33961781]; LMBR1L (BioGRID) [PMID 31073040]; MAD2L1 (BioGRID) [PMID 11741929]; MFGE8 (IntAct) [PMID 26686862]; MMP14 (IntAct) [PMID 26686862]; MPPE1 (IntAct/BioGRID) [PMID 28514442, 33961781]; MSRB2 (BioGRID) [PMID 22939629]; MYO1E (IntAct) [PMID 25036101]; MYO7A (IntAct) [PMID 25036101]; NAAA (BioGRID) [PMID 33961781]; NCF1 (IntAct) [PMID 25036101]; NCK1 (IntAct) [PMID 25036101]; NCSTN (IntAct) [PMID 30538620]; NGEF (IntAct) [PMID 25036101]; NOTCH1 (BioGRID) [PMID 28611181]; NTRK3 (IntAct/BioGRID) [PMID 35384245]; OR4S2 (BioGRID) [PMID 22939629].
ADAM10 interacts with OTOR (IntAct) [PMID 25036101]; PACSIN1 (IntAct) [PMID 25036101]; PACSIN2 (IntAct) [PMID 25036101]; PACSIN3 (IntAct) [PMID 25036101]; PCM1 (BioGRID) [PMID 32062451]; PDGFRB (IntAct) [PMID 26686862]; PDIA3 (IntAct/BioGRID) [PMID 17170699]; PEX13 (IntAct) [PMID 25036101]; PHB1 (IntAct) [PMID 20195357]; PRG2 (BioGRID) [PMID 33961781]; PRKAR1A (IntAct/BioGRID) [PMID 31980649]; PRTN3 (BioGRID) [PMID 33961781]; PSEN1 (IntAct) [PMID 30538620]; PSENEN (IntAct) [PMID 30538620]; PSTPIP1 (IntAct) [PMID 25036101]; PTGFRN (IntAct) [PMID 23091066, 26686862]; PTPRF (IntAct) [PMID 26686862]; PTPRN (BioGRID) [PMID 33961781]; PXN (BioGRID) [PMID 23317503]; RET (BioGRID) [PMID 32062451]; RIGI (BioGRID) [PMID 32513696]; RIMBP2 (IntAct) [PMID 25036101]; RIMBP3 (IntAct) [PMID 25036101]; RNF4 (BioGRID) [PMID 29180619]; RUSC1 (IntAct) [PMID 25036101].
ADAM10 interacts with SCGB2A2 (BioGRID) [PMID 33961781]; SDF2L1 (BioGRID) [PMID 33961781]; SFTPC (BioGRID) [PMID 33961781]; SH3D19 (BIND/IntAct/HPRD) [PMID 15280379, 25036101]; SH3D21 (IntAct) [PMID 25036101]; SH3GL1 (IntAct) [PMID 25036101]; SH3GL3 (IntAct/BioGRID) [PMID 31980649]; SIRPD (BioGRID) [PMID 33961781]; SLC15A3 (IntAct/BioGRID) [PMID 30833792]; SLC39A14 (IntAct) [PMID 26686862]; SLC3A2 (IntAct) [PMID 26686862]; SLC44A1 (IntAct) [PMID 26686862]; SNX18 (IntAct) [PMID 25036101]; SNX33 (IntAct) [PMID 25036101]; SNX9 (IntAct) [PMID 25036101]; SORBS3 (IntAct) [PMID 25036101]; SPSB4 (BioGRID) [PMID 33961781]; SPTA1 (IntAct) [PMID 25036101]; SPTAN1 (IntAct) [PMID 25036101]; SRC (IntAct) [PMID 25036101]; ST14 (BioGRID) [PMID 33961781]; STX4 (IntAct) [PMID 26686862]; TAFAZZIN (BioGRID) [PMID 26186194, 33961781]; TBC1D9 (IntAct) [PMID 26686862]; TENM3 (IntAct) [PMID 26686862].
ADAM10 interacts with TFRC (IntAct) [PMID 26686862]; TGFA (HPRD) [PMID 12590602]; TGOLN2 (BioGRID) [PMID 35696571]; TMEM106A (BioGRID) [PMID 33961781]; TMEM106B (BioGRID) [PMID 33545068]; TMPRSS11B (BioGRID) [PMID 33961781]; TMPRSS13 (BioGRID) [PMID 33961781]; TMPRSS2 (BioGRID) [PMID 34709727]; TMPRSS3 (BioGRID) [PMID 33961781]; TRGV3 (BioGRID) [PMID 33961781]; TRIM25 (BioGRID) [PMID 29117863]; TRIM67 (BioGRID) [PMID 36215168]; TSPAN10 (IntAct/BioGRID) [PMID 23091066]; TSPAN12 (IntAct) [PMID 19587294]; TSPAN14 (IntAct/BioGRID) [PMID 23091066, 26686862]; TSPAN15 (IntAct/BioGRID) [PMID 23091066, 26686862, 33961781]; TSPAN17 (IntAct/BioGRID) [PMID 23091066]; TSPAN33 (IntAct/BioGRID) [PMID 23091066, 26686862]; TSPAN5 (IntAct/BioGRID) [PMID 23091066, 26686862, 33961781]; TSPAN9 (IntAct) [PMID 26686862]; UGT1A7 (BioGRID) [PMID 33961781]; YES1 (IntAct) [PMID 25036101]; ZDHHC6 (IntAct) [PMID 25036101].